Gene list: C3A
Species: Homo sapiens
Database: Harmonizome dataset COSMIC Cell Line Gene CNV Profiles
Set type: cell line
Association: gene-cell line associations by copy number variation of gene across cell lines
Measurement: copy number variation by microarray

High copy number (2):
MIR4675, PLXDC2

Low copy number (4):
GH2, CSH1, MID1, PDE4D
